Organism: Homo sapiens
Source: Enrichr library BioPlex 2017
Set type: proteins that physically interact with the named protein or belong to its complex
Resource: http://bioplex.hms.harvard.edu/

Genes (18):
- NUP85 (nucleoporin 85)
- SEC13 (SEC13 homolog, nuclear pore and COPII component)
- KIF5B (kinesin family member 5B)
- NUP133 (nucleoporin 133)
- KLC4 (kinesin light chain 4)
- SEH1L (SEH1 like nucleoporin)
- XPA (XPA, DNA damage recognition and repair factor)
- NUP98 (nucleoporin 98 and 96 precursor)
- TPRKB (TP53RK binding protein)
- LAGE3 (L antigen family member 3)
- NUP160 (nucleoporin 160)
- SPAST (spastin)
- CCT6B (chaperonin containing TCP1 subunit 6B)
- OSGEP (O-sialoglycoprotein endopeptidase)
- TP53RK (TP53 regulating kinase)
- NUP107 (nucleoporin 107)
- NUP37 (nucleoporin 37)
- KLC2 (kinesin light chain 2)

Gene list: NUP43
